Organism: Rattus norvegicus
Source: Gene Ontology annotations
Aspect: biological process
Evidence codes: IDA direct assay

Genes annotated directly (1):
- Slc34a1 (solute carrier family 34 member 1): involved in, IDA PMID:20236253

GO term: positive regulation of phosphate transmembrane transport
Any process that activates or increases the frequency, rate or extent of phosphate transmembrane transport.
Identifier: GO:2000187
Synonyms: positive regulation of phosphate membrane transport
Parent terms: is a positive regulation of transmembrane transport; is a regulation of phosphate transmembrane transport
Regulates: positively regulates phosphate ion transmembrane transport
